GO term: mitotic sister chromatid segregation
Species: Dictyostelium discoideum
Database: Gene Ontology annotations
Description: The cell cycle process in which replicated homologous chromosomes are organized and then physically separated and apportioned to two sets during the mitotic cell cycle. Each replicated chromosome, composed of two sister chromatids, aligns at the cell equator, paired with its homologous partner. One homolog of each morphologic type goes into each of the resulting chromosome sets.
Identifier: GO:0000070
Synonyms: mitotic chromosome segregation
Parent terms: is a sister chromatid segregation; is a mitotic cell cycle process; part of mitotic nuclear division
Child terms with annotated genes: mitotic spindle elongation (3); mitotic chromosome condensation (8); mitotic chromosome movement towards spindle pole (1); mitotic metaphase chromosome alignment (8); mitotic sister chromatid separation (1); mitotic spindle assembly (9)
Aspect: biological process
Evidence codes: IBA biological aspect of ancestor; IEA electronic annotation; IMP mutant phenotype; ISS sequence or structural similarity

Genes annotated directly (3):
- smc4 (structural maintenance of chromosome protein): acts upstream of or within, ISS
- sun1 (SUN domain-containing protein 1): involved in, IMP PMID:18266910; IMP PMID:19632001
- DDB_G0291285 (hypothetical protein): involved in, IEA; IBA

Genes annotated directly: involved in, IBA (4):
DDB_G0270150, DDB_G0288819, tubC, DDB_G0284147

Further genes annotated to more specific terms (27):
- DDB_G0275129 (hypothetical protein)
- DDB_G0276779 (WD40 repeat-containing protein)
- DDB_G0278587 (hypothetical protein)
- DDB_G0278701 (condensin-2 complex subunit D3)
- DDB_G0279329 (hypothetical protein)
- DDB_G0280249 (hypothetical protein)
- DDB_G0281419 (hypothetical protein)
- DDB_G0284219 (hypothetical protein)
- DDB_G0285313 (hypothetical protein)
- DDB_G0290509 (centrosomal protein 55 kDa)
- DDB_G0291894 (hypothetical protein)
- DDB_G0292066 (hypothetical protein)
- DDB_G0293984 (condensin-2 complex subunit D3)
- dhcA (cytoplasmic dynein heavy chain)
- gskA (GSK family protein kinase)
- H3a (histone H3)
- H3b (histone H3)
- H3c (histone H3)
- H3v1 (histone H3 domain-containing protein)
- H3v2 (histone H3 domain-containing protein)
- kif10 (kinesin family member 10)
- kif13 (kinesin family member 13)
- kif2 (kinesin family member 2)
- kif4 (kinesin family member 4)
- mad1 (mitotic spindle assembly checkpoint protein 1)
- ndc80 (kinetochore protein Ndc80)
- smc2 (structural maintenance of chromosome protein)
